Organism: Mus musculus
Source: Gene Ontology annotations
Aspect: biological process
Evidence codes: IEA electronic annotation; ISO sequence orthology

Genes annotated directly (3):
- Drd3 (dopamine receptor D3): involved in, ISO
- Nedd4l (neural precursor cell expressed, developmentally down-regulated gene 4-like): involved in, ISO
- Pcsk9 (proprotein convertase subtilisin/kexin type 9): involved in, IEA; ISO

GO term: negative regulation of sodium ion import across plasma membrane
Any process that stops, prevents or reduces the frequency, rate or extent of sodium ion import across the plasma membrane.
Identifier: GO:1903783
Synonyms: down regulation of sodium ion import across plasma membrane; down-regulation of sodium ion import across plasma membrane; downregulation of sodium ion import across plasma membrane
Parent terms: is a negative regulation of sodium ion transmembrane transport; is a regulation of sodium ion import across plasma membrane
Regulates: negatively regulates sodium ion import across plasma membrane
